GO term: protein-disulfide reductase (glutathione) activity
Species: Rattus norvegicus
Database: Gene Ontology annotations
Description: Catalysis of the reaction: 2 glutathione + protein-disulfide = glutathione disulfide+ protein-dithiol.
Identifier: GO:0019153
Synonyms: protein-disulphide reductase (glutathione) activity
Parent terms: is a protein-disulfide reductase activity; is a oxidoreductase activity, acting on a sulfur group of donors, disulfide as acceptor
Aspect: molecular function
Evidence codes: IBA biological aspect of ancestor; IEA electronic annotation; IMP mutant phenotype; ISO sequence orthology; ISS sequence or structural similarity

Genes annotated directly (4):
- Dnajc10 (DnaJ heat shock protein family (Hsp40) member C10): enables, IEA; ISS; ISO
- Clic3 (CLIC family member 3): enables, ISO
- Txndc12 (thioredoxin domain containing 12): enables, IEA; ISS; IBA; ISO
- Pdia3 (protein disulfide isomerase family A, member 3): enables, IMP PMID:12032078
